NIACIN
Homo sapiens, Probes & Drugs

Targets (9):
- ALDH1A1 (aldehyde dehydrogenase 1 family member A1): biochemical pActivity 4.74
- APP (amyloid beta precursor protein): biochemical pActivity 4.62
- DGAT2 (diacylglycerol O-acyltransferase 2): inhibitor
- GAA (alpha glucosidase): biochemical pActivity 5.45
- HCAR1 (hydroxycarboxylic acid receptor 1): agonist
- HCAR2 (hydroxycarboxylic acid receptor 2): agonist; biochemical pActivity 7.1; cellular pActivity 6.82
- HCAR3 (hydroxycarboxylic acid receptor 3): agonist; biochemical pActivity 5.26; cellular pActivity 4.12
- NNMT (nicotinamide N-methyltransferase): binding agent
- QPRT (quinolinate phosphoribosyltransferase): binding agent
